decreased compact bone thickness
Mus musculus (genes given as human orthologs), Harmonizome dataset MPO Gene-Phenotype Associations

thinner than normal superficial layer of compact bone (Mammalian Phenotype Ontology, MP_0000135)

Link: http://www.informatics.jax.org/searches/Phat.cgi?id=MP:0000135
Set type: phenotype
Association: gene-phenotype associations from phenotyping studies of knockout mice
Measurement: association by various assays depending on phenotype

Genes (54):
- AKR1A1 (aldo-keto reductase family 1 member A1)
- ANKH (ANKH inorganic pyrophosphate transport regulator)
- ARHGAP1 (Rho GTPase activating protein 1)
- BGN (biglycan)
- CLDN18 (claudin 18)
- CNOT3 (CCR4-NOT transcription complex subunit 3)
- COL1A2 (collagen type I alpha 2 chain)
- CREB3L1 (cAMP responsive element binding protein 3 like 1)
- CSF1 (colony stimulating factor 1)
- CSF1R (colony stimulating factor 1 receptor)
- CTNS (cystinosin, lysosomal cystine transporter)
- DLL3 (delta like canonical Notch ligand 3)
- EBF2 (EBF transcription factor 2)
- EIF2AK3 (eukaryotic translation initiation factor 2 alpha kinase 3)
- FAM20C (FAM20C golgi associated secretory pathway kinase)
- FGFR3 (fibroblast growth factor receptor 3)
- FIG4 (FIG4 phosphoinositide 5-phosphatase)
- FLNB (filamin B)
- FZD9 (frizzled class receptor 9)
- GALC (galactosylceramidase)
- IAPP (islet amyloid polypeptide)
- IBSP (integrin binding sialoprotein)
- IGHM (immunoglobulin heavy constant mu)
- IL6 (interleukin 6)
- IL6ST (interleukin 6 cytokine family signal transducer)
- INPP5D (inositol polyphosphate-5-phosphatase D)
- IRAK3 (interleukin 1 receptor associated kinase 3)
- IRS1 (insulin receptor substrate 1)
- ISG15 (ISG15 ubiquitin like modifier)
- KITLG (KIT ligand)
- KL (klotho)
- KLF10 (KLF transcription factor 10)
- LMNA (lamin A/C)
- MSX2 (msh homeobox 2)
- NCOR2 (nuclear receptor corepressor 2)
- NFIX (nuclear factor I X)
- NLRP3 (NLR family pyrin domain containing 3)
- PHEX (phosphate regulating endopeptidase X-linked)
- PHOSPHO1 (phosphoethanolamine/phosphocholine phosphatase 1)
- RUNX2 (RUNX family transcription factor 2)
- SLC30A5 (solute carrier family 30 member 5)
- SLC39A13 (solute carrier family 39 member 13)
- SRC (SRC proto-oncogene, non-receptor tyrosine kinase)
- SUCO (SUN domain containing ossification factor)
- TCIRG1 (T cell immune regulator 1, ATPase H+ transporting V0 subunit a3)
- THRA (thyroid hormone receptor alpha)
- THRB (thyroid hormone receptor beta)
- TMEM119 (transmembrane protein 119)
- TNFRSF11A (TNF receptor superfamily member 11a)
- TRPV5 (transient receptor potential cation channel subfamily V member 5)
- VDR (vitamin D receptor)
- WNT16 (Wnt family member 16)
- WWOX (WW domain containing oxidoreductase)
- ZMPSTE24 (zinc metallopeptidase STE24)
